Organism: Xenopus laevis
Source: Alliance of Genome Resources disease annotations
Evidence codes: IEA electronic annotation

Associated genes (4):
- cps1.L (carbamoyl-phosphate synthase 1 L homeolog): implicated via orthology, IEA based on CPS1 (Hsa)
- cps1.S (carbamoyl-phosphate synthase 1 S homeolog): implicated via orthology, IEA based on CPS1 (Hsa)
- foxf1.L (forkhead box F1 L homeolog): implicated via orthology, IEA based on FOXF1 (Hsa)
- foxf1.S (forkhead box F1 S homeolog): implicated via orthology, IEA based on FOXF1 (Hsa)

Disease: persistent fetal circulation syndrome
A syndrome of persistent PULMONARY HYPERTENSION in the newborn infant (INFANT, NEWBORN) without demonstrable HEART DISEASES. This neonatal condition can be caused by severe pulmonary vasoconstriction (reactive type), hypertrophy of pulmonary arterial muscle (hypertrophic type), or abnormally developed pulmonary arterioles (hypoplastic type). The newborn patient exhibits CYANOSIS and ACIDOSIS due to the persistence of fetal circulatory pattern of right-to-left shunting of blood through a patent ductus arteriosus (DUCTUS ARTERIOSUS, PATENT) and at times a patent foramen ovale (FORAMEN OVALE, PATENT).
Identifier: DOID:13042
Synonyms: ACD MPV; ACDMPV; alveolar capillary dysplasia; alveolar capillary dysplasia with misalignment of pulmonary veins; Alveolar Capillary Dysplasia With Misalignment Of Pulmonary Veins And Other Congenital Anomalies; ALVEOLAR CAPILLARY DYSPLASIA WITH PULMONARY VENOUS MISALIGNMENT
Parent terms: is a syndrome; is a pulmonary hypertension; is a Infant, Newborn, Diseases
